Paenibacillus xylanexedens: curated Gene Ontology annotations
Source: UniProt-GOA
Evidence codes: EXP inferred from experiment

endochitinase activity (molecular function, GO:0008843)
- Chi52 (Chitinase Chi52): enables, EXP PMID:34022308
